GO term: leaf pavement cell development
Species: Arabidopsis thaliana
Database: Gene Ontology annotations
Description: The process whose specific outcome is the progression of an leaf pavement cell over time, from its formation to the mature structure. Cell development does not include the steps involved in committing a cell to a leaf pavement cell fate.
Identifier: GO:0090436
Parent terms: is a cell development; part of leaf development
Aspect: biological process
Evidence codes: IGI genetic interaction; IMP mutant phenotype

Genes annotated directly (8):
- AT4G18570 (Tetratricopeptide repeat (TPR)-like superfamily protein): acts upstream of or within positive effect, IMP PMID:35975703
- EDM2 (ENHANCED DOWNY MILDEW 2): involved in, IMP PMID:20840782
- ERH3 (P-loop containing nucleoside triphosphate hydrolases superfamily protein): acts upstream of or within positive effect, IMP PMID:35975703
- FLP (Duplicated homeodomain-like superfamily protein): involved in, IMP PMID:9684356
- IQD5 (IQ-domain 5): involved in, IMP PMID:29976837; IMP PMID:30407556
- MYA1 (myosin 1): acts upstream of or within, IGI with XIK, MYA2 PMID:22672737
- MYA2 (myosin 2): acts upstream of or within, IGI with MYA1, XIK PMID:22672737
- XIK (myosin family protein with Dil): acts upstream of or within, IGI with MYA1, MYA2 PMID:22672737
